# cellular response to high light intensity

Organism: Drosophila melanogaster
Source: Gene Ontology annotations
Aspect: biological process
Evidence codes: IMP mutant phenotype

Any process that results in a change in state or activity of a cell (in terms of movement, secretion, enzyme production, gene expression, etc.) as a result of a high light intensity stimulus.

Genes annotated directly (1):
- Tsp42Ej (Tetraspanin 42Ej): involved in, IMP PMID:14963491

Identifier: GO:0071486
Parent terms: is a response to high light intensity; is a cellular response to light intensity
